Set: KLRAQ1
Species: Homo sapiens
Database: Enrichr library BioPlex 2017
Set type: proteins that physically interact with the named protein or belong to its complex
Resource: http://bioplex.hms.harvard.edu/

Genes (12):
TCP10L, IL6R, WDTC1, THBS2, FBXL14, BTBD9, TXLNA, KBTBD6, KCTD10, KLHL26, KBTBD7, KLHL24
